# WEE2 (WEE2 oocyte meiosis inhibiting kinase)

Organism: Homo sapiens
Source: KEA3, prePPI library
Content: binding partners predicted by PrePPI

Interacting proteins (99):
- LIMK1 (LIM domain kinase 1)
- YWHAG (tyrosine 3-monooxygenase/tryptophan 5-monooxygenase activation protein gamma)
- TEC (tec protein tyrosine kinase)
- MYLK (myosin light chain kinase)
- ARRB2 (arrestin beta 2)
- YWHAZ (tyrosine 3-monooxygenase/tryptophan 5-monooxygenase activation protein zeta)
- WEE1 (WEE1 G2 checkpoint kinase)
- NEK9 (NIMA related kinase 9)
- RPS6KA3 (ribosomal protein S6 kinase A3)
- ULK3 (unc-51 like kinase 3)
- CTNNB1 (catenin beta 1)
- YWHAB (tyrosine 3-monooxygenase/tryptophan 5-monooxygenase activation protein beta)
- CCNA1 (cyclin A1)
- BTRC (beta-transducin repeat containing E3 ubiquitin protein ligase)
- MAP2K7 (mitogen-activated protein kinase kinase 7)
- CCNA2 (cyclin A2)
- RAF1 (Raf-1 proto-oncogene, serine/threonine kinase)
- YWHAH (tyrosine 3-monooxygenase/tryptophan 5-monooxygenase activation protein eta)
- NEK2 (NIMA related kinase 2)
- PLS3 (plastin 3)
- MAPK10 (mitogen-activated protein kinase 10)
- ANAPC4 (anaphase promoting complex subunit 4)
- CSNK1A1 (casein kinase 1 alpha 1)
- MAPK9 (mitogen-activated protein kinase 9)
- GRK5 (G protein-coupled receptor kinase 5)
- PPFIA4 (PPFI scaffold protein A4)
- NEK3 (NIMA related kinase 3)
- NEK8 (NIMA related kinase 8)
- YWHAE (tyrosine 3-monooxygenase/tryptophan 5-monooxygenase activation protein epsilon)
- NEK6 (NIMA related kinase 6)
- NOTCH2 (notch receptor 2)
- CIT (citron rho-interacting serine/threonine kinase)
- TRIB3 (tribbles pseudokinase 3)
- CCNF (cyclin F)
- PRKAR2B (protein kinase cAMP-dependent type II regulatory subunit beta)
- BRSK2 (BR serine/threonine kinase 2)
- GSK3B (glycogen synthase kinase 3 beta)
- PTK2B (protein tyrosine kinase 2 beta)
- CDK2 (cyclin dependent kinase 2)
- YWHAQ (tyrosine 3-monooxygenase/tryptophan 5-monooxygenase activation protein theta)
- MYC (MYC proto-oncogene, bHLH transcription factor)
- PRKACB (protein kinase cAMP-activated catalytic subunit beta)
- CDK11B (cyclin dependent kinase 11B)
- EGFR (epidermal growth factor receptor)
- SMAD3 (SMAD family member 3)
- HDAC1 (histone deacetylase 1)
- TRIB1 (tribbles pseudokinase 1)
- MAPK8 (mitogen-activated protein kinase 8)
- PRKCA (protein kinase C alpha)
- STK11 (serine/threonine kinase 11)
- DCLK2 (doublecortin like kinase 2)
- BMX (BMX non-receptor tyrosine kinase)
- CUL3 (cullin 3)
- CCNB1 (cyclin B1)
- LATS1 (large tumor suppressor kinase 1)
- BRSK1 (BR serine/threonine kinase 1)
- PRKACA (protein kinase cAMP-activated catalytic subunit alpha)
- SRC (SRC proto-oncogene, non-receptor tyrosine kinase)
- MATK (megakaryocyte-associated tyrosine kinase)
- PAK4 (p21 (RAC1) activated kinase 4)
- STK4 (serine/threonine kinase 4)
- UBE2I (ubiquitin conjugating enzyme E2 I)
- GRK2 (G protein-coupled receptor kinase 2)
- TRIB2 (tribbles pseudokinase 2)
- CDK5R1 (cyclin dependent kinase 5 regulatory subunit 1)
- PRKAR1B (protein kinase cAMP-dependent type I regulatory subunit beta)
- EP300 (EP300 lysine acetyltransferase)
- STK3 (serine/threonine kinase 3)
- CDK11A (cyclin dependent kinase 11A)
- MAP2K1 (mitogen-activated protein kinase kinase 1)
- CAMK2A (calcium/calmodulin dependent protein kinase II alpha)
- PLK1 (polo like kinase 1)
- AURKA (aurora kinase A)
- CDK1 (cyclin dependent kinase 1)
- CSNK2A2 (casein kinase 2 alpha 2)
- CSNK2A1 (casein kinase 2 alpha 1)
- ITK (IL2 inducible T cell kinase)
- CHEK1 (checkpoint kinase 1)
- ATM (ATM serine/threonine kinase)
- PRKD1 (protein kinase D1)
- BRAF (B-Raf proto-oncogene, serine/threonine kinase)
- LATS2 (large tumor suppressor kinase 2)
- RPS6KA2 (ribosomal protein S6 kinase A2)
- RB1 (RB transcriptional corepressor 1)
- PKMYT1 (protein kinase, membrane associated tyrosine/threonine 1)
- MAPK1 (mitogen-activated protein kinase 1)
- PTK2 (protein tyrosine kinase 2)
- AKT1 (AKT serine/threonine kinase 1)
- PRKAA1 (protein kinase AMP-activated catalytic subunit alpha 1)
- PHKG2 (phosphorylase kinase catalytic subunit gamma 2)
- PSMD4 (proteasome 26S subunit ubiquitin receptor, non-ATPase 4)
- MAP3K4 (mitogen-activated protein kinase kinase kinase 4)
- CDK13 (cyclin dependent kinase 13)
- RAPGEF3 (Rap guanine nucleotide exchange factor 3)
- DCLK1 (doublecortin like kinase 1)
- PBK (PDZ binding kinase)
- BRCA1 (BRCA1 DNA repair associated)
- NOTCH1 (notch receptor 1)
- PRKAR2A (protein kinase cAMP-dependent type II regulatory subunit alpha)
